Organism: Homo sapiens
Source: ChEA3 tissue library, upper GI
Content: genes co-expressed with the factor in samples of this tissue

Co-expressed genes (300):
CTB-47B11.1, OR10A5, CYCSP52, RPL30P5, VPS26BP1, TAF7L, HMGB1P9, RP11-3B12.4, RPL39P28, CORIN, BORCS8-MEF2B, ZNF878, SFRP2, TAF13, TRIM68, LRRC73, RP11-347J14.4, KIAA1755, NACAP8, RPL21P4, ANAPC1P1, KCTD8, ZIC1, RPL5P28, RUNX1,
KCNE5, AC008155.1, RAP1B, RBM46, GPIHBP1, EGFL6, AC005363.9, CCER2, BCL2L2, CYP2J2, PTPN9, RP11-558O12.1, TEX13C, B3GALNT1P1, RP11-307N16.6, PRRG1, POM121L1P, OVCH2, SLC7A3, AVEN, GSTZ1, TST, ZNF684, TFR2, IGF2,
ZC3H7A, ATF7IP2, ATPAF2, NTRK3, PRRT3, RP11-288H12.3, SLC17A5, MACO1, PARK7, SH3KBP1, PCDHB11, MTERF4, RP11-445P17.5, MTMR2, PLA2G10, PARP9, CT55, MYPOP, AZIN2, SNHG33, RNF183, NUDT16L2P, GNG10, WNT11, CH507-9B2.1,
SPRY1, PAQR8, TSLIG2, PDP1, TWIST1, ZBED3, WNT16, GSTT1, LDLRAD3, AD000091.3, PSG5, CCNB3P1, C16orf95, GLIS1, CCDC102A, CBARP, ABHD14A-ACY1, HSBP1L1, ZNF571, SCCPDH, CYP3A7-CYP3A51P, ZNF34, FZD7, RPLP2P1, PIGN,
SLC19A1, ATAD1, SULF1, RP11-1042B17.1, ZNF792, AC093107.7, PWP1, DLG4, BABAM2, WASHC3, GRB10, POTEH, GGNBP1, GALK1, RGS3, R3HDM2P2, ZNF701, MRPS18A, MED17, MIER2, UBXN1, BGN, KRT8P12, FAM180A, MARCHF5,
MUSTN1, ZNF252P, RBFOX2, AC159540.14, ZCCHC18, F2RL1, ATF6B, PDGFD, DOK5, RERG, CDH13, ANKRD65, KCNK17, ABHD15, PTPN2, RP11-291L22.9, ACMSD, TBX2, TBC1D12, ABCD2, CRIP3, RP1-292B18.1, MUCL1, RPL35AP26, PLA2G5,
CEACAM19, SWAP70, KRABD5, QRICH2, SPATA2L, TXK, ERI3, RPL3P6, C2orf80, DOK1, NAGK, AXIN2, PFDN4, RNF217, ZNF780B, AC092933.3, SHISA6, ZNF510, SLC2A6, RP11-383G6.4, FOXL1, KCNMB4, DPT, FABP3, NTNG2,
ADAMTS10, NGFR, NBPF3, LEPROT, OPRD1, RFC5, RPS2P45, TMT1B, PFN2, RBL2, PFKM, GTF2IP11, TLX3, SPRED2, GPRC5B, LL22NC03-80A10.6, IFT20, NPM1P25, RP11-29O13.1, ELF1, TCF7, SLC25A22, FAM227A, RP11-177B4.1, PCNP,
COMMD5, WBP11, SULT1C4, POLK, ARHGAP6, RP5-966M1.6, CACYBP, RP11-208P4.1, RPS5P2, RP11-576C12.1, SLC75A1, TAF5L, SYTL1, DAXX, OR7E12P, GRIK1, SPOCD1, ZNF672, SLC25A53, COPS8, PTH1R, CCDC144CP, ARL11, AC018892.9, FTLP6,
ZDHHC3, IFTAP, HAPLN1, LRRTM4, MAML1, DYDC1, IMPA1, KHDRBS3, AC104634.3, DYRK1B, MAPK15, FOXD1, COL21A1, DPP8, CLDND2, RP11-552F3.12, CHIAP2, COL4A5, SIAH1, BAK1, SPRY2, BMS1P15, LOXL4, RECQL5, MTPN,
DARS1, TTC32, TXNDC17, TBC1D32, RP11-134K1.2, SELENOT, SGCZ, TNFRSF14, RPL24P2, CTSW, NFIX, RP11-603J24.9, CDCA4, ITGAD, IRF7, RCE1, IGFL2, CSPG4P12, RPL23AP48, NAA20, SALL1, NARF, TALDO1, TXLNA, CAPN12,
PSMB10, FBXW9, RAB40A, DHX40, NRXN3, RITA1, RND2, APOC1, EHHADH, CC2D2B, BRDT, PACSIN1, STIMATE-MUSTN1, NPTN, AKT1, KIF3B, RNF141, SLC31A1, RPL10P1, GRID1, DDX50P1, PPARGC1A, B3GLCT, ASAP3, C2CD4A

Transcription factor: SP5 (Sp5 transcription factor)
